# beta-N-acetylhexosaminidase complex

Organism: Sus scrofa
Source: Gene Ontology annotations
Aspect: cellular component
Evidence codes: IEA electronic annotation

A protein complex which is capable of beta-N-acetylhexosaminidase activity.

Genes annotated directly (1):
- HEXA (hexosaminidase subunit alpha): part of, IEA

Identifier: GO:1905379
Parent terms: is a catalytic complex
